mmu-miR-376a-3p
Mus musculus, RegNetwork

Targets (77):
- Vps54 (VPS54 GARP complex subunit)
- Kcnmb2 (potassium large conductance calcium-activated channel, subfamily M, beta member 2)
- Kcnab1 (potassium voltage-gated channel, shaker-related subfamily, beta member 1)
- Slit2 (slit guidance ligand 2)
- Ubl3 (ubiquitin-like 3)
- Orc5 (origin recognition complex, subunit 5)
- Bmp2 (bone morphogenetic protein 2)
- Adamtsl3 (ADAMTS-like 3)
- Tob1 (transducer of ErbB-2.1)
- Iqub (IQ motif and ubiquitin domain containing)
- Hpse (heparanase)
- BC049635
- Epha6 (Eph receptor A6)
- Hoxb5 (homeobox B5)
- Gabbr2 (gamma-aminobutyric acid type B receptor subunit 2)
- Pogk (pogo transposable element with KRAB domain)
- Card19 (caspase recruitment domain family, member 19)
- Orai1 (ORAI calcium release-activated calcium modulator 1)
- Slc16a1 (solute carrier family 16 (monocarboxylic acid transporters), member 1)
- Ganab (alpha glucosidase 2 alpha neutral subunit)
- Zmat2 (zinc finger, matrin type 2)
- Ubr5 (ubiquitin protein ligase E3 component n-recognin 5)
- Srsf11 (serine and arginine-rich splicing factor 11)
- Ublcp1 (ubiquitin-like domain containing CTD phosphatase 1)
- Slc17a1 (solute carrier family 17 (sodium phosphate), member 1)
- 2310030G06Rik (RIKEN cDNA 2310030G06 gene)
- Aldh18a1 (aldehyde dehydrogenase 18 family, member A1)
- Spopl (speckle-type BTB/POZ protein-like)
- Laptm4a (lysosomal-associated protein transmembrane 4A)
- Klhl13 (kelch-like 13)
- Arl6ip5 (ADP-ribosylation factor-like 6 interacting protein 5)
- Col4a5 (collagen, type IV, alpha 5)
- Il6 (interleukin 6)
- Fyn (Fyn proto-oncogene, Src family tyrosine kinase)
- Gm815 (predicted gene 815)
- Mest (mesoderm specific transcript)
- Prkag1 (protein kinase, AMP-activated, gamma 1 non-catalytic subunit)
- Nr1d1 (nuclear receptor subfamily 1, group D, member 1)
- Kmt2a (lysine (K)-specific methyltransferase 2A)
- Ankrd46 (ankyrin repeat domain 46)
- Mark3 (MAP/microtubule affinity regulating kinase 3)
- Krcc1 (lysine-rich coiled-coil 1)
- Pcdh7 (protocadherin 7)
- Hnrnpa0 (heterogeneous nuclear ribonucleoprotein A0)
- D16Ertd472e (DNA segment, Chr 16, ERATO Doi 472, expressed)
- Ptdss1 (phosphatidylserine synthase 1)
- Gal3st4 (galactose-3-O-sulfotransferase 4)
- Stard3 (StAR related lipid transfer domain containing 3)
- Cd55b (CD55 molecule, decay accelerating factor for complement B)
- Ropn1 (ropporin, rhophilin associated protein 1)
- Dpyd (dihydropyrimidine dehydrogenase)
- Krt10 (keratin 10)
- Sart3 (squamous cell carcinoma antigen recognized by T cells 3)
- Cplx3 (complexin 3)
- Rbpms2 (RNA binding protein with multiple splicing 2)
- Arhgef26 (Rho guanine nucleotide exchange factor 26)
- Nfib (nuclear factor I/B)
- Csnk1g2 (casein kinase 1, gamma 2)
- Scn4a (sodium channel, voltage-gated, type IV, alpha)
- Kcnc1 (potassium voltage gated channel, Shaw-related subfamily, member 1)
- Gja1 (gap junction protein, alpha 1)
- Glrx3 (glutaredoxin 3)
- Nfat5 (nuclear factor of activated T cells 5)
- Slc30a3 (solute carrier family 30 (zinc transporter), member 3)
- Sidt2 (SID1 transmembrane family, member 2)
- Katnal1 (katanin p60 subunit A-like 1)
- Slc39a7 (solute carrier family 39 (zinc transporter), member 7)
- Ywhaz (tyrosine 3-monooxygenase/tryptophan 5-monooxygenase activation protein, zeta polypeptide)
- Tgfbr3 (transforming growth factor, beta receptor III)
- Khdrbs3 (KH domain containing, RNA binding, signal transduction associated 3)
- Pcdh9 (protocadherin 9)
- Mcpt2 (mast cell protease 2)
- Slc2a5 (solute carrier family 2 (facilitated glucose transporter), member 5)
- Tbc1d30 (TBC1 domain family, member 30)
- Tmem35b (transmembrane protein 35B)
- Akap7 (A kinase anchor protein 7)
- 4930503L19Rik (RIKEN cDNA 4930503L19 gene)
